# peroxisome biogenesis disorder 3A

Organism: Rattus norvegicus
Source: Alliance of Genome Resources disease annotations
Evidence codes: IEA electronic annotation

A Zellweger syndrome that has material basis in homozygous or compound heterozygous mutation in the PEX12 gene on chromosome 17.

Associated genes (1):
- Pex12 (peroxisomal biogenesis factor 12): implicated via orthology, IEA based on PEX12 (Hsa)

Identifier: DOID:0080478
Synonyms: PBD3A; peroxisome biogenesis disorder 3A (Zellweger)
Parent terms: is a peroxisomal biogenesis disorder; is a Zellweger syndrome
